# MP:0005249 abnormal palatine bone morphology

Organism: Mus musculus
Source: Enrichr library MGI Mammalian Phenotype 2017
Set type: genes associated with a phenotype

Genes (11):
Alx1, Anxa1, Baz1b, Dlx2, Fgfr1, Fgfr2, Foxi3, Gsc, Pkdcc, Tcof1, Wdr19
